Organism: Drosophila melanogaster
Source: Alliance of Genome Resources curated wild-type expression

Genes expressed here (9):
- al (aristaless): (third instar larval stage, immunohistochemistry) PMID:17655839
- CadN (Cadherin-N): (early third instar larval stage, immunohistochemistry) PMID:17187773
- Fas2 (Fasciclin 2): (third instar larval stage, immunohistochemistry) PMID:17655839
- fru (fruitless): (adult stage, in situ reporter) PMID:15211467
- Gr32a (Gustatory receptor 32a): (adult stage, in situ reporter) PMID:11257221
- grn (grain): (prepupal stage, RNA in situ) PMID:11044401
- nub (nubbin): (early third instar larval stage, immunohistochemistry) PMID:22079694
- trh (trachealess): (prepupal stage, RNA in situ) PMID:17187773
- vn (vein): (prepupal stage P3, RNA in situ) PMID:15965980

Further genes annotated to more specific terms (2):
- Gr8a (Gustatory receptor 8a)
- nw (narrow)

Structure: pretarsus
The most distal segment of the adult leg. This segment is highly derived and bears the claws.
Identifier: FBbt:00004653
Synonyms: claw organ
Parent terms: is a segment of leg
Child terms with annotated genes: pulvillus (1); prothoracic pretarsus (1)
